XTP diphosphatase activity
Sus scrofa, Gene Ontology annotations

Catalysis of the reaction: XTP + H2O = XMP + H+ + diphosphate.

Identifier: GO:0036222
Synonyms: XTP pyrophosphohydrolase activity; XTPase activity
Parent terms: is a nucleoside triphosphate diphosphatase activity
Aspect: molecular function
Evidence codes: IBA biological aspect of ancestor; IEA electronic annotation

Genes annotated directly (1):
- ITPA (inosine triphosphatase): enables, IBA; IEA
